Gene set: membrane-glycoproteins
Species: Homo sapiens
Database: Harmonizome dataset Phosphosite Textmining Biological Term Annotations
Set type: biological term
Association: protein-biological term associations by occurrence of biological term in abstracts of publications describing phosphosite on protein
Measurement: association by text-mining

Genes (209):
SPN PRPH DNM1 GP1BA CRYAB RGS18 LCP2 CD300LF CREB1 NRXN1 PLCG2 IL2RA GPM6A LAT JUN LIPE MAPK9 STIM1 PDIA6 SNAP91 ENPP1 GABRG2 PCSK9 MAPK10 MIP
CD28 PHOX2A BTK NUP210 CD300LB SLC6A3 TACSTD2 ANP32B RELA PSEN1 MPZL1 PRKCZ TP53 SYK DYNLT1 MPZ RAC1 DBNL LCK ACACA SRC SIT1 LY6G6F CD6 GSK3A
IL6ST NF2 SYT1 EZR CD84 DMBT1 L1CAM SNAPIN PKM GABRB1 CLEC1B ENPP2 GAB2 SP1 MARCKS BAD CD22 SDC4 PRKCQ CD33 EGFR P2RY2 CIITA AHCYL1 PRKCD
STC2 VTN CASK NOS3 PECAM1 KCNB1 MAPK14 PXN PRKAA1 MTOR PDGFRA ERBB2 TEK ICAM1 KLRF1 ABCB1 MITF CD79A EPHA4 DTNB NFKBIA CD163L1 SDC3 ITGB2 SLC18A2
RPS6KB1 SLC6A6 RHBG SDC2 CD46 PTK2 STAT3 DPYSL2 MAFA ATM CBL IGF2BP1 PLA2G4A SHC1 PGR AKT2 TIRAP PI4KB MAPK1 POLR2A LCP1 ZAP70 LYN LIFR CABYR
HAVCR1 KRT8 APP CDK5 MAPK3 CD5 VASP TCF3 NOLC1 LY9 CD3G DOK2 GAP43 PROM1 AHSG NBN PTPN11 ADAM15 CTNNB1 AKT1 CFL1 GPI ENPP3 SIRPA UBXN1
IL1R1 KLRC1 SLC3A2 PILRA DLG1 KIF13B HOXA10 SMAD3 RPS6 MUC1 AGER TLR3 SLAMF1 GP1BB SPP1 OPRK1 TAB2 CASP2 CLU LGALS3 PLCG1 IRF1 EIF4EBP1 CCAR1 SDC1
CANX CD200R1 IBSP GSK3B AKT3 PRDX6 MAPK8 MAP3K7 DAB1 YES1 STAT1 CD34 TNIP1 DAG1 SLC1A2 IRF3 CEACAM1 MAP3K11 LASP1 NR5A1 SLC18A3 FOXO3 IRF8 RET ZYX
RAF1 MAG NCSTN FOXO1 BCAM ANXA1 FYN EIF2S1 CDCP1
